Disease: Macrocephaly-congenital heart disease-facial dysmorphism-intellectual disability syndrome
Species: Homo sapiens
Database: Orphanet rare diseases and associated genes
Identifier: ORPHA:662175
Parent terms: is a Multiple congenital anomalies/dysmorphic syndrome-intellectual disability; is a Genetic multiple congenital anomalies/dysmorphic syndrome-intellectual disability

Associated genes (1):
- SPOP (speckle type BTB/POZ protein): disease-causing germline mutation(s) (loss of function), PMID:32109420
